Gene set: hsa-miR-3182
Species: Homo sapiens
Database: Harmonizome dataset TargetScan Predicted Conserved microRNA Targets
Link: http://www.targetscan.org/cgi-bin/targetscan/vert_70/targetscan.cgi?mirg=hsa-miR-3182
Set type: microRNA
Association: target gene-microRNA associations predicted using conserved miRNA seed sequences
Measurement: association by computational motif search

Genes (343):
ABITRAM PABPN1 TMX1 ZFAND4 TNFSF10 ANP32E DCDC1 ZDHHC20 LRP6 BCL2L2-PABPN1 POLI PABPC1L2B NDFIP2 XYLT2 ARVCF UTP25 ZNF385B FFAR3 GATAD2B CACNA2D2 PLEKHH1 DLG3 RBM12 KATNAL1 LRTM2
CHD1 LDHC ATP2B1 GALNT15 SPATA6 SNAPC1 CTDSPL2 TUBGCP4 TBL1XR1 PTPN12 IFRD2 SLC9A1 ANKRD50 NEDD8-MDP1 STRN NOL4 H2AZ2 RAB2A ATRX PRKG2 ATP10A MDP1 ABCA12 DLG2 ZMYND8
PUM1 VDAC1 ILDR2 ATG101 RHOU BUD13 ZNF507 GPATCH4 HAVCR2 MPDZ SLC25A36 IKZF2 EIF4EBP2 MIGA1 GCC1 KIAA1671 MBNL3 IER5 BRD8 CBL CDH4 FZD3 YTHDF3 JPH3 ZCCHC14
MTOR LTBP1 MARCHF1 ASPH C1orf115 ERRFI1 CALD1 NOX1 CASP8AP2 ARPP19 C11orf58 FMN1 TSHZ3 ZNF277 DMRT1 VAV3 SSX2IP TRIM9 PRELID3B RBIS PDE4DIP USP46 PRKD1 APOBEC4 CALML4
BMPR2 CHST15 KAT7 WDR5 PTGS2 SNX4 SLC38A1 ETV6 MATN1 PPP1R12A SLC71A2 NUFIP2 SERBP1 TCF19 TMOD1 TENM4 CDH2 SIPA1L2 CNOT6 UBR5 SPOPL PAX6 S100PBP ZFP1 SPRTN
ADAM12 MTF2 FGF2 NPR3 UBR1 BLID CLTC TMEM95 ABLIM2 AFF1 CCDC6 TCF7L1 GPC4 MOSPD1 FBXO11 MAN2A2 NRIP1 BAK1 IKZF4 FAM8A1 CPEB2 PTCH1 PTP4A1 CAPRIN1 DIRAS2
GPR180 CDC42SE2 TMEM184B LONP2 TMEM135 EEF2KMT GPR55 VNN1 EGR2 ANKRD17 COXFA4L2 COPS2 SSR3 ILRUN IFT70A SYNCRIP CDC42BPB OTP HEXIM1 NDC1 AMOTL2 CALCRL AMER1 ELL2 CADM3
HNRNPA3 CYRIA RALGAPB PDHA1 SYT2 TFPI2 DCTD TAF2 PDE7B STK35 UBE2W FERRY3 EML6 SEPTIN10 ITGA2 FAM76B CENPO KCNG3 STAM2 ELOVL7 ABHD8 FIGNL2 SLC2A1 SLC23A1 CDK6
HOXB6 GABBR2 ASH1L SAMD12 BTRC SPPL3 PRKAA1 SMCHD1 SDC4 DAGLA FAM86B1 TASOR DGCR2 ANGEL1 GRAMD4 SRGAP2 SNTN SNTA1 RYR2 SPIN1 ZC3H14 JARID2 ELAVL1 ZDHHC9 HNRNPA2B1
PHACTR2 CDC42SE1 CDC14B BMP7 GPC6 TAL1 AKAP11 DCC RCOR2 ELAVL3 KDSR HTR2C ZNF740 LMNB2 KLF6 EGF NRP2 OLA1 FUT4 RCAN2 ZFHX4 MEIS1 SF3B3 CD80 NFATC1
KCNJ16 GDA MRPL35 MAP1B SZRD1 TRIQK SMAD3 RIT1 CALN1 ATG2B BLCAP IGF2BP2 ANK3 DAPK1 TSEN54 CREBRF DCX NALF2 METTL16 C6orf120 TRAF3 NR3C1 RUBCN ZFAND5 PI4K2A
VAMP4 FRMPD4 CCER1 MTHFSD C1orf21 ANP32A MYO10 ZNF148 PEX26 PACSIN3 ZNF784 PUM2 LINC03122 METTL8 ASPHD2 SCAI FBXO41 CFAP263 ZMAT3 GALNT16 CREBZF ELAPOR2 RBMS3 MEGF11 ANKS6
ABCG4 DIXDC1 SLAIN2 NLN MCTS1 DDX3X SORL1 AGPAT3 SMC1A SNX1 UHMK1 SLF2 PDK3 RNF222 CUL3 KCTD12 RAB3IP ENAH FOXP2 CCND2 STX3 LIFR KCMF1 L2HGDH NEGR1
ANKRD33B NFYA REST CERS6 ZBTB40 ZNF81 DPY19L3 RASSF6 NAV1 LMLN ZDHHC3 AAK1 RIMS3 CLYBL DBT NDOR1 TRIM66 TNRC6B
